Organism: Candida albicans SC5314
Source: Gene Ontology annotations
Aspect: biological process
Evidence codes: IBA biological aspect of ancestor; ISS sequence or structural similarity

Genes annotated directly (2):
- GUA1 (GMP synthase (glutamine-hydrolyzing)): involved in, IBA
- IMH3 (IMP dehydrogenase): acts upstream of or within, ISS PMID:9079920

Further genes annotated to more specific terms (1):
HPT1

GO term: GMP biosynthetic process
The chemical reactions and pathways resulting in the formation of GMP, guanosine monophosphate.
Identifier: GO:0006177
Synonyms: GMP anabolism; GMP biosynthesis; GMP formation; GMP synthesis
Parent terms: is a purine ribonucleotide biosynthetic process; is a purine ribonucleoside monophosphate biosynthetic process; is a GMP metabolic process
Child terms with annotated genes: GMP salvage (1)
